Organism: Bos taurus
Source: Gene Ontology annotations
Aspect: biological process
Evidence codes: IBA biological aspect of ancestor; IEA electronic annotation; ISS sequence or structural similarity

Genes annotated directly (5):
- PLXNA4 (plexin A4): involved in, IEA
- CHN1 (chimerin 1): involved in, ISS
- SLIT1 (slit guidance ligand 1): involved in, IEA
- EPHA4 (EPH receptor A4): involved in, IEA
- PLXNA3 (plexin A3): involved in, IBA; IEA

Genes annotated directly: involved in, IBA (5):
- ARK2C (arkadia (RNF111) C-terminal like ring finger ubiquitin ligase 2C)
- NTN1 (netrin 1)
- NTN5 (netrin 5)
- RAC1 (Rac family small GTPase 1)
- SEMA3A (semaphorin 3A)

GO term: motor neuron axon guidance
The process in which the migration of an axon growth cone of a motor neuron is directed to a specific target site in response to a combination of attractive and repulsive cues.
Identifier: GO:0008045
Synonyms: motoneuron axon guidance; motor axon guidance; motor axon pathfinding
Parent terms: is a axon guidance
Child terms with annotated genes: branchiomotor neuron axon guidance (2)
